Organism: Homo sapiens
Source: DisGeNET, all sources
Class: Neoplastic Process

Score below 0.1, mostly text-mined (10):
- ACTB (actin beta)
- CTNNB1 (catenin beta 1)
- VIM (vimentin)
- ACVRL1 (activin A receptor like type 1)
- CALD1 (caldesmon 1)
- CD34 (CD34 molecule)
- DES (desmin)
- SLPI (secretory leukocyte peptidase inhibitor)
- FOSL1 (FOS like 1, AP-1 transcription factor subunit)
- AMACR (alpha-methylacyl-CoA racemase)

Disease: Desmoplastic fibroma
UMLS: C0206645
